Organism: Mus musculus
Source: Enrichr library Allen Brain Atlas
Set type: genes expressed above or below the brain average in a brain structure
Resource: http://www.brain-map.org/

Up-regulated or higher (301):
Abhd15, Acoxl, Acsbg1, Actn2, Adgrg6, Aldoc, Ankrd16, Ankrd44, Ankrd53, Antxr2, Apoh, Appl2, Arap1, Arhgap5, Arl9, Aspg, Aspn, Astn2, Atp2a3, Atpsckmt, Bmx, Bnc2, Boll, C11ORF74, C11ORF86,
C12ORF29, C15ORF40, C17ORF85, C18ORF25, C19ORF38, C1ORF228, C2ORF49, C3ar1, C3ORF58, C5ORF46, C6ORF120, C6ORF201, Ca7, Calcb, Casq2, Catsperg2, Cbln1, Cbln3, Ccdc77, Cd209b, Cd300a, Cd37, Cecr2, Cenpi, Cep295nl,
Cfl1, Cgnl1, Chd7, Chrdl1, Cip2a, Cited1, Col18a1, Col1a1, Col1a2, Col4a5, Cpxm2, Cr1l, Crispld2, Crybg3, Crygb, Csf3r, Cst8, Cwf19l2, Cyth4, Decr1, Dhx35, Doc2b, Dpy19l4, Dpys, Drd5,
Elovl1, Emilin1, En1, En2, Enam, Exph5, Fam181b, Far2, Fcgrt, Fgf21, Fgf7, Fhit, Fkbp10, Frat2, Fzd1, Galnt13, Gcgr, Ggh, Ggps1, Gigyf2, Gipc2, Gja5, Gjd3, Gng13, Grid2,
Gstcd, Haao, Hbegf, Heatr5a, Hepacam, Higd1a, Hpse, Hus1, Icmt, Ifngr2, Ikzf4, Il10ra, Il18r1, Il1f10, Il1rl1, Inpp5a, Ipmk, Iqcf5, Irak3, Irx1, Itgb7, Itih2, Itpripl2, Kcng4, Kcnj2,
Kcnk15, Kcnq1, Kif27, Sco1, Kitl, Klf11, Klf15, Klhdc7a, Klk10, Krt27, Krt39, Krt79, Lancl3, Ldlrad3, Lgi4, Lhpp, Lhx1, LOC100129520, LOC100507656, Lpo, Lrig1, Lrig3, Lrrc1, Lrrc19, Lsm2,
Lyg1, Lyzl1, Magea10, Map3k14, Mbd3l1, Mcoln3, Med1, Mex3c, Mfng, Mipol1, Mmp21, Mmp27, Mms22l, Mrc2, Msh4, Mustn1, Mybpc3, Myf6, Myl2, Myl9, Nek2, Nek3, Neurod1, Nfe2l3, Nhej1,
Nhlrc3, Nid1, Ninl, Npnt, Nr6a1, Nsun4, Nup42, Oas2, Or13d1, Or2ag1, Or51d1, Or8i2, Orai3, Otop3, Palld, Paqr6, Parp12, Pax7, PCDHGB3, Pcdhgb5, Pcp2, Pf4, Pfdn4, Phldb1, Phtf1,
Pign, Pkp3, Plcb3, Plxdc1, Pnck, Pno1, Pof1b, Pou4f2, Prkag3, Prkd1, Prr16, Psd2, Ptch1, Pth2r, Pthlh, Ptpn21, Ptprc, Ptprm, Pth, Pxk, Rgs9bp, Rhbdl2, Rhobtb1, Ripor3, Rpe65,
Rpp25, Rps6ka1, Rundc3b, S100a1, S100a3, S100a6, Samd4, Sema7a, Serpinb13, Serpinb7, Slc22a4, Slc25a18, Slc38a11, Slc46a3, Slc47a1, Slc4a4, Slc6a20b, Slc9a3, Socs4, Stc2, Stk24, STRA13, Stx18, Sult6b1, Sun3,
Sun5, Svep1, Tacr2, Taf3, Taf4b, Tbpl2, Tbxa2r, Tcf7l1, Thoc1, Tigd2, Timp4, Tjp2, Tmem131l, Tmem174, Tmem95, Tnc, Tnfrsf13b, Tnfrsf13c, Tpbg, Tram1l1, Trpm8, Tsen15, Tsen2, Tspo2, Tubgcp4,
Ubd, Ube2l6, Ubr7, Ubxn2a, Ugt2b5, Upk1a, Upk2, Usp18, Utp11, Vsig10l, Vsig8, Vtn, Vwf, Wnt3a, Wnt5b, Xaf1, Zbtb44, Zdhhc11, Zfhx4, Zfp219, Zfp551, Zfp583, Zfyve26, Zmat1, Zmym1,
Znrf4

Down-regulated or lower (300):
Aarsd1, Abcb4, Acmsd, Adam11, Adamts6, Adra2b, Aldh1a3, Aldh3b1, Alg9, Alkbh3, Alkbh8, Angel2, Ankrd13d, Ankrd28, Ankrd39, Anks3, Ap3b1, Ar, Arid3a, Arl6, Arpc1a, Arpc3, Art5, Asf1b, Asnsd1,
Atg9b, Atp6v1a, Atp8b2, Rad54l, Avpr1a, Azin1, B3galt1, Bbox1, Bcl3, Brca2, Brip1, Bysl, C10ORF71, C12ORF10, C12ORF60, C19ORF57, C22ORF23, C4ORF33, Camk1d, Capg, Ccdc117, Ccdc134, Ccdc54, Ccnl1, Cd300lg,
Cd46, Cdc14a, Cdca7, Celsr3, Cenpn, Cetn3, Cfap251, Cfap65, Clcnkb, Cmpk1, Cnmd, Col4a4, Col6a6, COMMD3-BMI1, Copz1, Coq8b, Crppa, Cryba4, Csnk1e, Ctbp1, Ctdp1, Cul5, Cxcl16, Cxcl2, Cyb561d2,
Cyp17a1, Dbnl, Ddit4l, Dedd2, Depdc7, Dnaja4, Dnajb7, Dpep2, Dph3, Dpy19l1, Dusp4, Ebpl, Edem1, Eef1b2, Elmo3, Enpp3, Entrep1, Etfdh, Evi2b, Exoc3l, Exoc7, Exosc2, Exosc4, F13a1, Fabp3,
Fam53a, Fam76a, Fam81b, Fanci, Fars2, Fcf1, Fermt2, Flrt1, Fosl1, Foxj3, Fsip1, Galr2, Gas2l1, Gc, Gfra3, Gkap1, Glt6d1, Gpr61, Grhl2, Gtf3c5, Gucy1b1, Hebp2, HIST2H3A, Hlx, Hs2st1,
Hsd17b10, Hsf2, Htt, Hycc1, Il18bp, Ilkap, Ip6k2, Iqce, Iqcg, ISY1-RAB43, Itga1, Jpt1, Jund, Kdm4d, Kif18a, Klhl32, Kprp, Krtcap2, Lefty2, Lin7c, Lin9, Lmod3, LOC100130301, Loxl3, Lrrc57,
Lrrc8d, Lsm1, Lsm10, Lsm5, Lypd3, Maco1, Marco, Mcm4, Mettl14, Mgam, Mier2, Mios, Mkrn1, Mmp7, Morn1, Mospd2, Mrpl50, Mrps23, Mrps31, Mtch1, Myl12b, Nagk, Ndufa7, Ndufs3, Nek5,
Nfatc1, Nin, Nkain2, Nr2c2ap, Nr5a1, Nuak1, Or10q1, Or10v1, OR1S1, Or4m1, Or6n1, P2rx2, Pak1ip1, Pcdh9, Pde8a, Phox2a, Piwil2, Pja2, Plekhm1, Plin1, Plk3, Pmepa1, Ppih, Ppp1ca, Ppp1r2,
Ppp1r9a, Prap1, Prkab1, Prpf40b, Prpsap1, Psmd8, Ptbp2, Ptgs2, Ptpn1, Ptrh2, Pum1, Rabgap1l, Ramp1, Raver1, Rbbp9, Rc3h1, Rcor2, Rfxank, Rhbdd1, Ripk3, Rlim, Rnf121, Rnf186, Rpap3, Rpl30,
Rpl35, RSPH3, Rtl5, Sall3, Scn7a, Sec16a, Sft2d2, Sfxn2, Slc10a1, Slc25a17, Slc25a32, Slc26a2, Slc35b3, Slc35d2, Slc75a1, Slc7a5, Slpi, Snrpb2, Spag6, Spata7, Spcs2, Spef1, Spen, Spn, Srd5a3,
Srsf11, Sspn, Stard3nl, Stk38, Stx12, Syce1, Syde2, Syt5, T, Tab2, Taf12, Tars1, Tbc1d10c, Tead4, Tfam, Tfap2d, Thumpd1, Tigd4, Timm23, Tiparp, Tlr9, Tm7sf2, Tmem121, Tmem161b, Tmem183a,
Tmem209, Tmem52, Tmem54, Trak2, Trim27, Tshr, Tssk4, Ttc12, Ttl, Ttll10, Txn2, Utp18, Vhl, Vkorc1, Wdr74, Wwp2, Xirp2, Zdhhc22, Zfp593, Zfp628, Zhx1, ZNF25, ZNF790, ZNF799, Zw10

Gene list: dorsal nucleus of the lateral lemniscus
